GO term: negative regulation of lipid biosynthetic process
Species: Mus musculus
Database: Gene Ontology annotations
Description: Any process that stops, prevents, or reduces the frequency, rate or extent of the chemical reactions and pathways resulting in the formation of lipids.
Identifier: GO:0051055
Synonyms: down regulation of lipid biosynthetic process; down-regulation of lipid biosynthetic process; downregulation of lipid biosynthetic process; negative regulation of lipid anabolism; negative regulation of lipid biosynthesis; negative regulation of lipid formation
Parent terms: is a negative regulation of biosynthetic process; is a negative regulation of lipid metabolic process; is a regulation of lipid biosynthetic process
Regulates: negatively regulates lipid biosynthetic process
Child terms with annotated genes: negative regulation of triglyceride biosynthetic process (4); negative regulation of steroid biosynthetic process (27); negative regulation of fatty acid biosynthetic process (24); negative regulation of phospholipid biosynthetic process (5); negative regulation of sphingolipid biosynthetic process (6); negative regulation of retinoic acid biosynthetic process (1)
Aspect: biological process
Evidence codes: IDA direct assay; IMP mutant phenotype; ISO sequence orthology; ISS sequence or structural similarity

Genes annotated directly (8):
- Ceacam1 (CEA cell adhesion molecule 1): involved in, IMP PMID:18544705
- Serpina12 (serine (or cysteine) peptidase inhibitor, clade A (alpha-1 antiproteinase, antitrypsin), member 12): acts upstream of or within, IDA (negatively regulates lipid biosynthetic process) PMID:22837305
- Asxl3 (ASXL transcriptional regulator 3): involved in, ISO
- Apoe (apolipoprotein E): involved in, ISO
- Obp2a (odorant binding protein 2A): acts upstream of or within, IDA PMID:21908604
- Ccdc3 (coiled-coil domain containing 3): acts upstream of or within, IMP (occurs in liver) PMID:28827783
- Mup1 (major urinary protein 1): involved in, IDA PMID:19258313
- Gper1 (G protein-coupled estrogen receptor 1): involved in, IDA PMID:23871778

Genes annotated directly: involved in, ISS (5):
- Mup5 (major urinary protein 5)
- Mup3 (major urinary protein 3)
- Mup11 (major urinary protein 11)
- Mup2 (major urinary protein 2)
- Mup4 (major urinary protein 4)

Further genes annotated to more specific terms (59):
Snai1, Ormdl2, Marchf6, Rest, Dkk3, Lpin1, Atg7, Wdtc1, Trib3, Gfi1, Wnt4, Abca2, Sirt2, Erlin1, Angptl4, Kif12, Acadvl, Bmp2, Ormdl3, Sik1, Fancd2os, Idi2, Insig2, Pdgfa, Cyp7a1,
Nr1h4, Chlsn, Hrh1, Ggcx, Ormdl1, Erlin2, Ubr4, Dkkl1, Brca1, Pde8b, Bmp5, Nfkb1, Nr0b1, Atp1a1, Ceacam2, Kat2b, Apoc3, Malrd1, Acadl, Sirt1, Pdgfb, Apoc1, Dcaf5, Fgf15, Snai2,
Prmt3, Insig1, Prox1, Tmx1, Klhl25, Lpcat1, Pibf1, Sphk1, Cop1
